OMIM Gene-Disease Associations
Organism: Homo sapiens
Source: Harmonizome
Disease- or phenotype-causing gene mutations for heritable human diseases or phenotypes curated from biomedical publications

## argininosuccinic aciduria
An amino acid metabolic disorder that involves the accumulation of argininosuccinic acid (ASA) in the blood and urine. (Human Disease Ontology, DOID_14755)
Genes: ASL

## glomuvenous malformations
Genes: GLMN

## retinitis pigmentosa 18
Genes: PRPF3

## duane-radial ray syndrome
Le résumé pour cette maladie est en cours de production. Cependant, vous pouvez accéder à d'autres données sur cette maladie à partir du menu « Informations complémentaires » situé à droite sur cette page. (Orphanet Rare Disease Ontology, Orphanet_93293)
Genes: SALL4

## [social cognition]
Genes: CGF1

## leukoencephalopathy with metaphyseal chondrodysplasia
Genes: LKMCD

## nasopharyngeal carcinoma
A pharynx cancer that is located_in the nasopharynx, the uppermost region of the pharynx or throat, where the nasal passages and auditory tubes join the remainder of the upper respiratory tract. (Human Disease Ontology, DOID_9261)
Genes: TP53

## spinocerebellar ataxia 23
Genes: PDYN

## trichothiodystrophy, nonphotosensitive 1
Genes: MPLKIP

## {scoliosis, idiopathic 3}
Genes: CHD7

## orofaciodigital syndrome iv
Genes: TCTN3

## warburg micro syndrome 4
Genes: TBC1D20

## microphthalmia with coloboma 6
Genes: GDF3

## leukodystrophy, hypomyelinating, 2
Genes: GJC2

## hypotrichosis 2
Genes: CDSN

## nephrolithiasis/osteoporosis, hypophosphatemic, 1
Genes: SLC34A1

## periodontitis, aggressive, 2
Genes: PDON2

## ?fanconi renotubular syndrome 3
Genes: EHHADH

## {narcolepsy 4}
Genes: NRCLP4

## [ige, elevated level of]
Genes: IL21R

## alopecia, androgenetic, 1
Genes: AFA1

## spinocerebellar ataxia 20
Genes: SCA20

## hyperostosis, endosteal
Genes: LRP5

## cornelia de lange syndrome 5
Genes: HDAC8

## ?marden-walker syndrome
Marden-Walker syndrome (MWS) is a malformation syndrome characterized by multiple joint contractures (arthrogryposis), a mask-like face with blepharophimosis, micrognathia, high-arched or cleft palate, low-set ears, decreased muscular bulk, kyphoscoliosis and arachnodactyly. (Orphanet Rare Disease Ontology, Orphanet_2461)
Genes: PIEZO2

## pseudoachondroplasia
An osteochondrodysplasia that has_material_basis_in mutations in the COMP gene which results_in short limb dwarfism. (Human Disease Ontology, DOID_0080047)
Genes: COMP

## 6-mercaptopurine sensitivity
Genes: TPMT

## nephronophthisis 11
Genes: TMEM67

## pelger-huet anomaly
OMIM mapping confirmed by DO. [SN]. (Human Disease Ontology, DOID_9631)
Genes: LBR

## autoinflammation with infantile enterocolitis
Genes: NLRC4

